# RISC complex

Organism: Sus scrofa
Source: Gene Ontology annotations
Aspect: cellular component
Evidence codes: IBA biological aspect of ancestor; IEA electronic annotation

A ribonucleoprotein complex that contains members of the Argonaute family of proteins, small interfering RNAs (siRNAs) or microRNAs (miRNAs), and miRNA or siRNA-complementary mRNAs, in addition to a number of accessory factors. The RISC complex is involved in posttranscriptional repression of gene expression through downregulation of translation or induction of mRNA degradation.

Genes annotated directly (4):
- TARBP2 (TARBP2 subunit of RISC loading complex): part of, IBA; IEA
- AGO3 (argonaute RISC catalytic component 3): part of, IBA; IEA
- PRKRA (protein activator of interferon induced protein kinase EIF2AK2): part of, IBA
- AGO2 (argonaute RISC catalytic component 2): part of, IEA; IBA

Genes annotated directly: part of, IEA (238):
DCP2, DHX9, DICER1, LIMD1, LOC106509069, MIR1, MIR1-2, MIR100, MIR101-1, MIR101-2, MIR103-1, MIR103-2, MIR105-1, MIR105-2, MIR106A, MIR106B, MIR107, MIR10A, MIR10B, MIR122, MIR124-3, MIR1249-1, MIR124A-1, MIR124A-2, MIR1251,
MIR125A, MIR125B-1, MIR125B-2, MIR126, MIR127, MIR128-1, MIR128-2, MIR129-2, MIR1296, MIR129A, MIR129B, MIR1306, MIR1307, MIR130A, MIR132, MIR133A-1, MIR133A-2, MIR133A1, MIR133B, MIR135-1, MIR135-2, MIR135B, MIR136, MIR137, MIR138,
MIR138-2, MIR1388, MIR139, MIR140, MIR141, MIR142, MIR143, MIR144, MIR145, MIR146A, MIR146B, MIR148A, MIR148B, MIR149, MIR150-2, MIR152, MIR153, MIR153-1, MIR155, MIR15A, MIR15B, MIR16-1, MIR16-2, MIR17, MIR181A-1,
MIR181A-2, MIR181B-2, MIR181C, MIR183, MIR184, MIR186, MIR187, MIR18A, MIR18B, MIR190A, MIR190B, MIR191, MIR1912, MIR192, MIR194A, MIR194B, MIR195, MIR196A-1, MIR196A-2, MIR196A1, MIR196B-1, MIR196B-2, MIR199A-1, MIR199A-2, MIR199A2,
MIR199B, MIR19A, MIR19B-1, MIR19B-2, MIR200B, MIR202, MIR204, MIR205, MIR206, MIR20A, MIR20B-1, MIR21, MIR210, MIR212, MIR214, MIR215, MIR216-1, MIR216-2, MIR217-1, MIR217-2, MIR218-1, MIR218-2, MIR218B, MIR219A, MIR219A2,
MIR219B, MIR22, MIR221, MIR222, MIR223, MIR224, MIR23A, MIR23B, MIR24-1, MIR24-2, MIR25, MIR26A, MIR26B, MIR27A, MIR27B, MIR296, MIR299, MIR29A, MIR29B-1, MIR29B-2, MIR29C, MIR30A, MIR30B, MIR30C-1, MIR30C-2,
MIR30D, MIR30E, MIR32, MIR320, MIR323, MIR323A, MIR324, MIR326, MIR328, MIR330, MIR331, MIR335, MIR338, MIR339-1, MIR33B, MIR342, MIR345-1, MIR345-2, MIR361, MIR365-1, MIR365-2, MIR365A, MIR369, MIR370, MIR375,
MIR381, MIR382, MIR383, MIR423, MIR424, MIR425, MIR431, MIR450A, MIR450B, MIR450C, MIR452, MIR454, MIR455, MIR484, MIR486-2, MIR487B, MIR488, MIR489, MIR490-1, MIR491, MIR494, MIR497, MIR499, MIR500, MIR503,
MIR504, MIR505, MIR542, MIR544A, MIR551A, MIR582, MIR592, MIR615, MIR628, MIR671, MIR676-1, MIR676-2, MIR7-1, MIR7-2, MIR744, MIR761, MIR874, MIR876, MIR9-1, MIR9-2, MIR9-3, MIR92A-1, MIR92A-2, MIR96, MIR98,
MIR99A, MIR99B, MIRLET7A-1, MIRLET7A-2, MIRLET7C, MIRLET7D, MIRLET7E, MIRLET7F-1, MIRLET7F-2, MIRLET7G, MIRLET7I, TNRC6A, XPO5

Complexes and other annotated entities (131):
- lncRNA (ENSSSCG00025031324.1): part of, IEA
- lncRNA (ENSSSCG00035017423.1, ENSSSCG00055007488.1, ENSSSCG00065072427.1): part of, IEA
- lncRNA (ENSSSCG00040052363.1): part of, IEA
- lncRNA (ENSSSCG00015080623.1): part of, IEA
- lncRNA (ENSSSCG00070019324.1): part of, IEA
- precursor microRNA ssc-mir20: part of, IEA
- miRNA (ENSSSCG00045003753.1): part of, IEA
- precursor microRNA ssc-mir42: part of, IEA
- lncRNA (ENSSSCG00035018690.1): part of, IEA
- lncRNA (ENSSSCG00040002000.1): part of, IEA
- lncRNA (ENSSSCG00040070372.1): part of, IEA
- lncRNA (ENSSSCG00040052341.1): part of, IEA
- microRNA ssc-mir-376b precursor: part of, IEA
- lncRNA (ENSSSCG00030021448.1): part of, IEA
- lncRNA (ENSSSCG00000045555.1): part of, IEA
- ssc-mir-411 (multiple genes): part of, IEA
- lncRNA (ENSSSCG00050041105.1): part of, IEA
- precursor microRNA ssc-mir48: part of, IEA
- miRNA (ENSSSCG00005039199.1, ENSSSCG00030064023.1, ENSSSCG00060024594.1): part of, IEA
- lncRNA (ENSSSCG00035005333.1): part of, IEA
- lncRNA (ENSSSCG00035058063.1): part of, IEA
- miRNA (multiple genes): part of, IEA
- precursor microRNA ssc-mir58: part of, IEA
- precursor microRNA ssc-mir109: part of, IEA
- microRNA mir-126 (ENSSSCG00030025683.1): part of, IEA
- lncRNA (ENSSSCG00050042374.1): part of, IEA
- lncRNA (ENSSSCG00065027218.1): part of, IEA
- lncRNA (ENSSSCG00065031015.1): part of, IEA
- miRNA (ENSSSCG00005021601.1, ENSSSCG00040067316.1): part of, IEA
- lncRNA (ENSSSCG00015074470.1): part of, IEA
- lncRNA (ENSSSCG00055028758.1): part of, IEA
- lncRNA (ENSSSCG00045035842.1): part of, IEA
- microRNA ssc-mir-362 precursor: part of, IEA
- lncRNA (ENSSSCG00070026206.1): part of, IEA
- lncRNA (ENSSSCG00045009442.1): part of, IEA
- lncRNA (ENSSSCG00065066821.1): part of, IEA
- microRNA mir-19a precursor: part of, IEA
- lncRNA (ENSSSCG00005038826.1): part of, IEA
- lncRNA (ENSSSCG00070009798.1): part of, IEA
- lncRNA (ENSSSCG00000058584.1): part of, IEA
- lncRNA (ENSSSCG00005023219.1): part of, IEA
- lncRNA (ENSSSCG00040034355.1): part of, IEA
- lncRNA (ENSSSCG00050042650.1): part of, IEA
- lncRNA (ENSSSCG00030015892.1): part of, IEA
- lncRNA (ENSSSCG00030050147.1): part of, IEA
- lncRNA (ENSSSCG00040075982.1): part of, IEA
- lncRNA (ENSSSCG00045026655.1): part of, IEA
- lncRNA (ENSSSCG00000041042.2): part of, IEA
- lncRNA (ENSSSCG00015063657.1): part of, IEA
- precursor microRNA ssc-mir7: part of, IEA
- ssc-mir-24-2 (multiple genes): part of, IEA
- miRNA (ENSSSCG00015072239.1): part of, IEA
- lncRNA (ENSSSCG00025068559.1): part of, IEA
- lncRNA (ENSSSCG00035062526.1): part of, IEA
- ssc-mir-376c (multiple genes): part of, IEA
- lncRNA (ENSSSCG00065039087.1): part of, IEA
- lncRNA (ENSSSCG00060048970.1): part of, IEA
- miRNA (ENSSSCG00005034855.1): part of, IEA
- lncRNA (ENSSSCG00025026070.1, ENSSSCG00055029053.1): part of, IEA
- lncRNA (ENSSSCG00060055762.1): part of, IEA
- lncRNA (ENSSSCG00025014348.1, ENSSSCG00040006726.1, ENSSSCG00055010548.1): part of, IEA
- lncRNA (ENSSSCG00070020751.1): part of, IEA
- lncRNA (ENSSSCG00035080181.1): part of, IEA
- lncRNA (ENSSSCG00070028794.1): part of, IEA
- lncRNA (ENSSSCG00070012624.1): part of, IEA
- lncRNA (ENSSSCG00030043504.1): part of, IEA
- microRNA ssc-mir-376c precursor: part of, IEA
- lncRNA (ENSSSCG00070022577.1): part of, IEA
- miRNA (ENSSSCG00005014388.1): part of, IEA
- lncRNA (ENSSSCG00060044986.1): part of, IEA
- microRNA ssc-mir-376a precursor: part of, IEA
- lncRNA (ENSSSCG00025014146.1): part of, IEA
- microRNA mir-18 precursor: part of, IEA
- lncRNA (ENSSSCG00065018775.1): part of, IEA
- miRNA (ENSSSCG00055015157.1): part of, IEA
- lncRNA (ENSSSCG00050000085.1): part of, IEA
- lncRNA (ENSSSCG00000052469.1): part of, IEA
- lncRNA (ENSSSCG00065041053.1): part of, IEA
- lncRNA (ENSSSCG00055000385.1): part of, IEA
- lncRNA (ENSSSCG00030070772.1): part of, IEA
- precursor microRNA ssc-mir1: part of, IEA
- lncRNA (ENSSSCG00040015958.1): part of, IEA
- lncRNA (ENSSSCG00030032520.1): part of, IEA
- microRNA mir-335 (multiple genes): part of, IEA
- lncRNA (ENSSSCG00040075937.1): part of, IEA
- microRNA let-7e (multiple genes): part of, IEA
- miRNA (ENSSSCG00005011693.1): part of, IEA
- lncRNA (ENSSSCG00045024720.1): part of, IEA
- microRNA mir-30e (ENSSSCG00005004734.1): part of, IEA
- lncRNA (ENSSSCG00030050202.1): part of, IEA
- lncRNA (ENSSSCG00060031137.1): part of, IEA
- microRNA mir-20b-1 (ENSSSCG00025043810.1, ENSSSCG00065047668.1, ENSSSCG00070029905.1): part of, IEA
- lncRNA (ENSSSCG00030005926.1, ENSSSCG00060051455.1): part of, IEA
- lncRNA (ENSSSCG00050040126.1): part of, IEA
- lncRNA (ENSSSCG00035074187.1): part of, IEA
- lncRNA (ENSSSCG00055009287.1): part of, IEA
- lncRNA (ENSSSCG00000041959.1): part of, IEA
- lncRNA (ENSSSCG00025026070.1): part of, IEA
- microRNA mir-23a (multiple genes): part of, IEA
- lncRNA (ENSSSCG00045021389.1): part of, IEA
- lncRNA (ENSSSCG00040014789.1): part of, IEA
- microRNA mir-26b (ENSSSCG00005030429.1): part of, IEA
- lncRNA (ENSSSCG00040052526.1, ENSSSCG00060004748.1): part of, IEA
- lncRNA (ENSSSCG00005012056.1): part of, IEA
- lncRNA (ENSSSCG00025047290.1): part of, IEA
- lncRNA (ENSSSCG00025068021.1): part of, IEA
- miRNA (ENSSSCG00000019124.3): part of, IEA
- uncharacterized LOC110258356 (ENSSSCG00030038933.1): part of, IEA
- lncRNA (ENSSSCG00000053509.1): part of, IEA
- TLC domain containing 2 (ENSSSCG00005018064.1): part of, IEA
- lncRNA (ENSSSCG00065051274.1): part of, IEA
- lncRNA (ENSSSCG00030052800.1): part of, IEA
- lncRNA (ENSSSCG00050020578.1): part of, IEA
- lncRNA (ENSSSCG00060045413.1): part of, IEA
- miRNA (ENSSSCG00005040450.1): part of, IEA
- lncRNA (ENSSSCG00070027526.1): part of, IEA
- lncRNA (ENSSSCG00025044876.1): part of, IEA
- lncRNA (ENSSSCG00000046741.1): part of, IEA
- lncRNA (ENSSSCG00015058927.1): part of, IEA
- lncRNA (ENSSSCG00035050514.1): part of, IEA
- lncRNA (ENSSSCG00050015266.1): part of, IEA
- lncRNA (ENSSSCG00035080279.1): part of, IEA
- lncRNA (ENSSSCG00060077172.1): part of, IEA
- lncRNA (ENSSSCG00050031976.1): part of, IEA
- lncRNA (ENSSSCG00030038959.1): part of, IEA
- lncRNA (ENSSSCG00015066159.1): part of, IEA
- miRNA (ENSSSCG00015080583.1, ENSSSCG00025043785.1, ENSSSCG00065047635.1, ENSSSCG00070029904.1): part of, IEA
- miRNA (ENSSSCG00005021179.1): part of, IEA
- lncRNA (ENSSSCG00015071740.1): part of, IEA
- lncRNA (ENSSSCG00040013979.1): part of, IEA
- lncRNA (ENSSSCG00055000190.1): part of, IEA

Identifier: GO:0016442
Synonyms: RNA-induced silencing complex
Parent terms: is a RNAi effector complex
